GO term: startle response
Species: Bos taurus
Database: Gene Ontology annotations
Description: An action or movement due to the application of a sudden unexpected stimulus.
Identifier: GO:0001964
Parent terms: is a response to external stimulus; is a neuromuscular process
Child terms with annotated genes: prepulse inhibition (1)
Aspect: biological process
Evidence codes: IEA electronic annotation; ISS sequence or structural similarity

Genes annotated directly (3):
- GLRA1 (glycine receptor alpha 1): involved in, ISS
- GLRB (glycine receptor beta): involved in, ISS; IEA
- TUBA1A (tubulin, alpha 1a): involved in, IEA

Further genes annotated to more specific terms (1):
- DRD3 (dopamine receptor D3)
